BL2726 (SCAND1)
Homo sapiens, Harmonizome dataset NURSA Protein Complexes

Set type: protein complex
Association: protein-protein complex associations by identification of protein in complex recovered using IP-MS
Measurement: protein complex by immuno-precipitation followed by mass spectrometry

Genes (68):
- HNRNPU (heterogeneous nuclear ribonucleoprotein U)
- MTA3 (metastasis associated 1 family member 3)
- TUBB (tubulin beta class I)
- TUBA3E (tubulin alpha 3e)
- HNRNPL (heterogeneous nuclear ribonucleoprotein L)
- HSP90AA1 (heat shock protein 90 alpha family class A member 1)
- RPL7A (ribosomal protein L7a)
- NUCLEOLIN (nucleolin multifunctional protein)
- ELP6 (elongator acetyltransferase complex subunit 6)
- TOP2A (DNA topoisomerase II alpha)
- EEF1A1 (eukaryotic translation elongation factor 1 alpha 1)
- RPL7 (ribosomal protein L7)
- TANC2 (tetratricopeptide repeat, ankyrin repeat and coiled-coil containing 2)
- RPL4 (ribosomal protein L4)
- EEF1A2 (eukaryotic translation elongation factor 1 alpha 2)
- TUBA1C (tubulin alpha 1c)
- LAMB2 (laminin subunit beta 2)
- ELP3 (elongator acetyltransferase complex subunit 3)
- RBBP5 (RB binding protein 5, histone lysine methyltransferase complex subunit)
- TOP2B (DNA topoisomerase II beta)
- ACTG1 (actin gamma 1)
- HSPA1L (heat shock protein family A (Hsp70) member 1 like)
- VIM (vimentin)
- IQGAP1 (IQ motif containing GTPase activating protein 1)
- HSPA1B (heat shock protein family A (Hsp70) member 1B)
- HSPA6 (heat shock protein family A (Hsp70) member 6)
- SMARCC2 (SWI/SNF related BAF chromatin remodeling complex subunit C2)
- MEF2D (myocyte enhancer factor 2D)
- ACTL6A (actin like 6A)
- CDCA5 (cell division cycle associated 5)
- NDRG1 (N-myc downstream regulated 1)
- KIFC1 (kinesin family member C1)
- ATP12A (ATPase H+/K+ transporting non-gastric alpha2 subunit)
- TUBB2A (tubulin beta 2A class IIa)
- AGPS (alkylglycerone phosphate synthase)
- HSPA2 (heat shock protein family A (Hsp70) member 2)
- HSPA5 (heat shock protein family A (Hsp70) member 5)
- KISS1 (KiSS-1 metastasis suppressor)
- IGSF22 (immunoglobulin superfamily member 22)
- ELP4 (elongator acetyltransferase complex subunit 4)
- MIDEAS (mitotic deacetylase associated SANT domain protein)
- DNTTIP1 (deoxynucleotidyltransferase terminal interacting protein 1)
- LMNA (lamin A/C)
- TUBB4B (tubulin beta 4B class IVb)
- HIBADH (3-hydroxyisobutyrate dehydrogenase)
- HSP90AB1 (heat shock protein 90 alpha family class B member 1)
- MAD1L1 (mitotic arrest deficient 1 like 1)
- MKI67 (marker of proliferation Ki-67)
- MICALL1 (MICAL like 1)
- MYH9 (myosin heavy chain 9)
- CLIP1 (CAP-Gly domain containing linker protein 1)
- ELP5 (elongator acetyltransferase complex subunit 5)
- RPS3 (ribosomal protein S3)
- UBA1 (ubiquitin like modifier activating enzyme 1)
- TRIP13 (thyroid hormone receptor interactor 13)
- RPS8 (ribosomal protein S8)
- HDAC1 (histone deacetylase 1)
- DDX5 (DEAD-box helicase 5)
- FN1 (fibronectin 1)
- HECTD3 (HECT domain E3 ubiquitin protein ligase 3)
- DCD (dermcidin)
- SYCP2L (synaptonemal complex protein 2 like)
- RFC2 (replication factor C subunit 2)
- HSPA8 (heat shock protein family A (Hsp70) member 8)
- ELP1 (elongator acetyltransferase complex subunit 1)
- PLEKHG3 (pleckstrin homology and RhoGEF domain containing G3)
- IRF2BP2 (interferon regulatory factor 2 binding protein 2)
- SEPTIN7 (septin 7)
